# eukaryotic 48S preinitiation complex

Organism: Aspergillus nidulans FGSC A4
Source: Gene Ontology annotations
Aspect: cellular component
Evidence codes: IBA biological aspect of ancestor; IEA electronic annotation

The protein-ribosome-tRNA complex that has just recognized the start codon of a capped mRNA. It is composed of the small ribosomal subunit, eukaryote initiation factors (eIF) eIF3 complex, eIF1, eIF1A, eIF2-GDP, eIF4 complex and initiatior-methionine-tRNA. Recognition of the start codon triggers downstream steps in the pathway, including eIF1 dissociation; Pi release from eIF2; and conversion to the closed, scanning-arrested conformation of the PIC.

Genes annotated directly (1):
- ANIA_03156 (translation initiation factor eIF2 subunit alpha): part of, IBA; IEA

Genes annotated directly: part of, IEA (14):
- AN4259
- AN3055
- tif32 (translation initiation factor eIF3 core subunit tif32)
- prt1
- int6
- ANIA_06067 (translation initiation factor eIF5)
- tif35 (translation initiation factor eIF3 core subunit g)
- tif34 (translation initiation factor eIF3 subunit i)
- AN7540
- AN1270
- hcr1
- AN5954
- ANIA_10182 (eukaryotic translation initiation factor 3 subunit F)
- nip1 (translation initiation factor eIF3 core subunit c)

Identifier: GO:0033290
Synonyms: eukaryotic 48S pre-initiation complex
Parent terms: is a cytosolic translation preinitiation complex
